Organism: Xenopus laevis
Source: Alliance of Genome Resources disease annotations
Evidence codes: IEA electronic annotation

Associated genes (2):
- taf2.L (TATA-box binding protein associated factor 2 L homeolog): implicated via orthology, IEA based on TAF2 (Hsa)
- taf2.S (TATA-box binding protein associated factor 2 S homeolog): implicated via orthology, IEA based on TAF2 (Hsa)

Disease: autosomal recessive intellectual developmental disorder 40
An autosomal recessive intellectual developmental disorder that has material basis in homozygous mutation in the TAF2 gene on chromosome 8q24.
Identifier: DOID:0081205
Synonyms: Mental Retardation, Autosomal Recessive 40; MICROCEPHALY-THIN CORPUS CALLOSUM-INTELLECTUAL DISABILITY SYNDROME; MRT40; NEDFCF; neurodevelopmental disorder with feeding difficulties, thin corpus callosum, and foot deformity; TAF2-RELATED CONDITION
Parent terms: is a autosomal recessive intellectual developmental disorder
